Organism: Homo sapiens
Source: Harmonizome dataset HMDB Metabolites of Enzymes
Set type: metabolite
Association: protein-metabolite associations by manual literature curation
Measurement: association by literature curation

Genes (34):
CETP, PNLIPRP1, MOGAT1, LIPA, LIPF, MGLL, P4HB, CPT2, CPT1B, LIPC, PNPLA4, CPT1A, PNLIPRP2, APOA5, DGAT2, MOGAT3, CES1, APOA1, APOE, APOB, PNLIP, PNPLA3, SLC27A1, APOC3, LPL,
CEL, APOA4, CD36, MTTP, MOGAT2, LIPE, PLB1, DGAT1, LIPG

Set: TG(22:0/20:3n6/22:4(7Z,10Z,13Z,16Z))
Link: http://www.hmdb.ca/metabolites/HMDB46722
